Transcription factor: ZNF154 (zinc finger protein 154)
Species: Homo sapiens
Database: ChEA3 tissue library, osteoblast
Content: genes co-expressed with the factor in samples of this tissue

Co-expressed genes (300):
ZNF671, SLC37A3, TRAF5, FHL1, ADAMTS10, RNF19A, DAAM1, CCN2, FSTL1, KMT5B, RNF146, ZDHHC17, ZNF449, FEM1B, RAB3GAP1, EDIL3, STK38L, ZNF10, FAN1, EOGT, NCOA7, ZNF561, ZNF662, PARVA, RP11-295P9.13,
RIMKLB, ZNF418, SGMS2, C1orf198, AFAP1, PEAK1, CTD-2623N2.3, FBN1, TMEM168, ZNF655, CALHM5, VPS13A, ABHD13, ZNF846, ZMAT3, RC3H2, ZNF641, CPEB2, LYSMD4, RNF103, OR2C3, SCAF11, HECTD2, RALGAPB, IL1RAP,
VCAN, RABGAP1, TMEM47, PALLD, NCKAP1, ZNF134, LATS2, TPD52L1, SENP6, ZNF45, CAPN7, ZNF224, DCAF17, DCAF10, LATS1, CALD1, THBS3, DPY19L4, ITGAV, PTPRM, VCL, LPGAT1, HIVEP1, VPS36, RANBP17,
ZNF181, TBCEL, ATP11B, SSH1, PON2, ZNF287, ZNF189, TM2D3, ZFHX2, ATAD1, FAM91A1, CLCC1, LIG4, ADCY6, SLC30A4, ROR1, RIMS1, RNF41, FARP1, AC068279.3, SCYL2, CEACAM19, HEATR5A, CTTNBP2NL, EXD2,
MEDAG, SPIN3, PCDHB14, STK38, PAFAH1B1, TMEM267, GOLGA6L5P, FAM13B, UBXN4, ANKRD6, ZNF234, DRD1, ZFC3H1, DNAJB14, SUN1, ZNF354A, PTPN21, FNBP1, PJVK, GPBP1L1, FAM8A1, ZMYND11, PLEKHG2, AFF3, NEO1,
SLC38A2, OVGP1, FHIP2A, PDLIM5, LPP, ZFP28, GSTA4, MAN2A1, EBLN2, AF011889.5, ZNF615, ZNF582, AMMECR1L, RP11-795F19.5, ZNF251, UBE2FP3, GLS, PLEKHA8, FZD7, L3HYPDH, PLEKHG4, RAB30, POGLUT1, TRAPPC11, CCDC146,
MARCHF6, SLC35B3, ADCY10P1, RNF217, LANCL1, PLEKHA1, FYTTD1, ZNF197, FBXO11, PPM1B, SEPTIN11, SOS2, BMP1, LIMS2, RP1-290F12.3, PHLDB2, RP11-589M4.4, ALDH1L2, ZNF419, ZNF614, SEL1L, COG3, PFN1P6, KIAA0232, BTN2A3P,
SERINC1, DOP1A, GAB1, DMTF1, ZNF302, GNAQ, MYLK4, CACNB4, IZUMO4, NAP1L3, MAN1A2, THBS2, SRSF11, ERCC6, ZNF605, ZNF12, PALM, PPIEL, ZNF491, MSRB3, RP11-219A15.1, ZKSCAN8, WBP1L, PREPL, ZBED3,
PRKACB, TMEM117, SSPN, CASTOR1, ZNF248, ZNF577, SENP7, AKTIP, ZNF225, TGFBR1, BST1, ZNF84, SSUH2, FNBP4, SH3YL1, ZBED5, AP4E1, REEP3, NDFIP1, PAPSS1, ZNF334, ZMYM5, CSPP1, CCPG1, PGAP1,
BAG2, ZHX1, ZNF548, ZKSCAN1, FZD6, INPP4A, OCLM, MFAP5, PHKB, SIPA1L1, CCNT2, ZFP3, OGT, DESI2, NT5C2, ZMYM6, WDR11, RRN3P1, DPP8, HERC2P10, ZFYVE21, ADD3, PLXDC2, TRIM4, GOLM2,
DGKA, RP11-574K11.27, ANKRD50, EVI5, ZDHHC21, ZNF630, COG5, ATP6AP2, ZNF566, RP11-848P1.9, FBXO3, SOS1, OGA, DPY19L3, ANXA9, MCU, ARMCX4, ECM2, ITFG1, TBC1D3P5, CD58, BCLAF3, PPFIBP2, SUPT7L, MFAP3,
TMEM87A, GHR, ZNF260, BMPR1A, PIGK, IGLV5-52, UBTD2, KCNT2, TRMT13, RCOR3, AMACR, USP25, VPS54, AHCYL2, MAP4K5, HYCC2, SMARCA1, MBP, METTL14, BMPR2, TOR1B, PCDHB15, ZKSCAN8P1, GRAMD2B, MIA3
